Organism: Homo sapiens
Source: miEAA, GO Annotations indirect mature

microRNAs (307):
hsa-miR-6875-3p, hsa-let-7i-5p, hsa-miR-514b-5p, hsa-miR-186-3p, hsa-miR-520h, hsa-miR-302a-3p, hsa-miR-4478, hsa-miR-1255b-2-3p, hsa-miR-519d-3p, hsa-miR-106a-5p, hsa-miR-6726-3p, hsa-miR-425-5p, hsa-miR-520c-3p, hsa-let-7f-5p, hsa-miR-6086, hsa-miR-7-1-3p, hsa-miR-6858-3p, hsa-miR-4537, hsa-miR-562, hsa-miR-297, hsa-miR-6883-5p, hsa-miR-513c-5p, hsa-miR-3929, hsa-miR-6862-3p, hsa-miR-30d-3p,
hsa-miR-1273h-5p, hsa-miR-6784-3p, hsa-miR-22-5p, hsa-let-7d-5p, hsa-miR-6771-5p, hsa-miR-197-3p, hsa-miR-495-3p, hsa-miR-5589-3p, hsa-miR-6808-5p, hsa-miR-4297, hsa-miR-30a-3p, hsa-miR-4284, hsa-miR-17-5p, hsa-miR-4452, hsa-miR-373-3p, hsa-miR-567, hsa-miR-205-3p, hsa-miR-658, hsa-miR-6834-3p, hsa-miR-410-3p, hsa-miR-5089-5p, hsa-miR-4651, hsa-miR-378j, hsa-miR-4273, hsa-miR-8485,
hsa-miR-7847-3p, hsa-miR-8065, hsa-miR-1229-3p, hsa-miR-26b-5p, hsa-miR-3194-5p, hsa-miR-4772-3p, hsa-miR-365a-5p, hsa-miR-3689d, hsa-miR-5190, hsa-miR-3202, hsa-miR-4638-5p, hsa-miR-3117-5p, hsa-miR-6821-3p, hsa-miR-190a-3p, hsa-let-7e-5p, hsa-miR-301b-3p, hsa-miR-6499-3p, hsa-miR-1227-3p, hsa-miR-6890-3p, hsa-miR-20a-5p, hsa-miR-26a-5p, hsa-miR-4763-5p, hsa-miR-4722-5p, hsa-miR-504-3p, hsa-miR-3135b,
hsa-miR-223-5p, hsa-miR-4445-5p, hsa-miR-3689a-3p, hsa-miR-3666, hsa-miR-3661, hsa-miR-511-3p, hsa-miR-98-5p, hsa-miR-6890-5p, hsa-let-7g-5p, hsa-miR-4458, hsa-miR-4677-5p, hsa-miR-6739-3p, hsa-miR-4690-3p, hsa-miR-526b-3p, hsa-miR-6747-5p, hsa-miR-5697, hsa-miR-7156-5p, hsa-miR-6516-5p, hsa-miR-3199, hsa-miR-487b-5p, hsa-miR-301a-3p, hsa-miR-3674, hsa-miR-6873-3p, hsa-miR-520a-3p, hsa-miR-106b-5p,
hsa-miR-6778-3p, hsa-miR-6806-3p, hsa-miR-6819-5p, hsa-miR-6851-5p, hsa-miR-4793-3p, hsa-miR-4495, hsa-miR-302b-3p, hsa-miR-6501-5p, hsa-miR-5690, hsa-miR-4757-5p, hsa-miR-3692-3p, hsa-miR-1224-3p, hsa-miR-3126-5p, hsa-miR-4676-5p, hsa-miR-6839-5p, hsa-miR-5698, hsa-miR-6797-5p, hsa-miR-212-5p, hsa-miR-940, hsa-miR-4649-5p, hsa-miR-302f, hsa-miR-454-3p, hsa-miR-485-5p, hsa-miR-4423-5p, hsa-let-7a-5p,
hsa-miR-6741-3p, hsa-miR-1277-5p, hsa-miR-550b-2-5p, hsa-miR-6876-5p, hsa-miR-375-3p, hsa-miR-4420, hsa-miR-218-5p, hsa-miR-1827, hsa-miR-5683, hsa-miR-6833-3p, hsa-miR-2116-5p, hsa-miR-302e, hsa-miR-1249-5p, hsa-miR-124-3p, hsa-miR-3620-3p, hsa-miR-6779-5p, hsa-miR-6849-3p, hsa-miR-7843-3p, hsa-miR-10a-5p, hsa-miR-1247-3p, hsa-miR-3941, hsa-miR-1288-5p, hsa-miR-6889-3p, hsa-miR-6747-3p, hsa-miR-6813-3p,
hsa-miR-122-5p, hsa-miR-661, hsa-miR-6877-3p, hsa-miR-365b-5p, hsa-miR-149-3p, hsa-miR-3652, hsa-miR-6788-5p, hsa-miR-140-3p, hsa-miR-335-5p, hsa-miR-342-5p, hsa-miR-4649-3p, hsa-miR-127-5p, hsa-miR-6893-5p, hsa-miR-466, hsa-miR-4664-5p, hsa-miR-942-5p, hsa-miR-3689c, hsa-miR-615-3p, hsa-miR-372-3p, hsa-miR-6894-3p, hsa-miR-4276, hsa-miR-4672, hsa-miR-6732-3p, hsa-miR-7160-5p, hsa-miR-4680-3p,
hsa-miR-6779-3p, hsa-miR-181b-3p, hsa-miR-4430, hsa-miR-548an, hsa-let-7c-5p, hsa-miR-181b-2-3p, hsa-miR-8053, hsa-miR-4728-5p, hsa-miR-939-3p, hsa-miR-6511a-3p, hsa-miR-4522, hsa-miR-4252, hsa-miR-6799-5p, hsa-miR-367-5p, hsa-miR-631, hsa-miR-4308, hsa-miR-6506-5p, hsa-miR-216b-5p, hsa-miR-6746-5p, hsa-miR-766-3p, hsa-miR-493-3p, hsa-miR-520d-3p, hsa-miR-3179, hsa-miR-93-5p, hsa-miR-4710,
hsa-miR-1249-3p, hsa-miR-6880-5p, hsa-miR-6729-5p, hsa-miR-5186, hsa-miR-182-5p, hsa-miR-216a-5p, hsa-miR-425-3p, hsa-miR-6884-5p, hsa-miR-665, hsa-miR-4486, hsa-miR-4438, hsa-miR-887-5p, hsa-miR-302d-3p, hsa-miR-542-3p, hsa-miR-6790-3p, hsa-miR-1294, hsa-miR-7703, hsa-miR-6511b-3p, hsa-miR-219b-3p, hsa-miR-30c-1-3p, hsa-miR-4768-3p, hsa-miR-6514-3p, hsa-miR-5589-5p, hsa-miR-552-3p, hsa-miR-3192-5p,
hsa-miR-504-5p, hsa-miR-8052, hsa-miR-30b-3p, hsa-miR-1307-3p, hsa-miR-3928-5p, hsa-miR-7-2-3p, hsa-miR-603, hsa-miR-608, hsa-miR-329-3p, hsa-miR-202-3p, hsa-miR-20b-5p, hsa-miR-744-3p, hsa-miR-6812-5p, hsa-miR-6819-3p, hsa-miR-483-3p, hsa-miR-6737-5p, hsa-miR-640, hsa-miR-6722-5p, hsa-miR-3908, hsa-miR-6878-3p, hsa-miR-6744-3p, hsa-miR-362-3p, hsa-miR-150-5p, hsa-miR-192-5p, hsa-miR-4635,
hsa-miR-130a-3p, hsa-miR-320e, hsa-miR-455-3p, hsa-miR-4731-5p, hsa-miR-331-5p, hsa-miR-30c-2-3p, hsa-miR-6875-5p, hsa-miR-6504-3p, hsa-miR-34a-5p, hsa-miR-4295, hsa-miR-5001-3p, hsa-miR-4500, hsa-miR-890, hsa-miR-4703-3p, hsa-miR-619-5p, hsa-miR-1304-3p, hsa-miR-6717-5p, hsa-miR-130b-3p, hsa-miR-6785-5p, hsa-miR-5011-5p, hsa-miR-3689b-3p, hsa-miR-520b-3p, hsa-miR-4768-5p, hsa-miR-196a-5p, hsa-miR-520e-3p,
hsa-miR-4802-3p, hsa-miR-6780a-5p, hsa-miR-6512-3p, hsa-miR-520g-3p, hsa-miR-6787-3p, hsa-miR-25-5p, hsa-miR-383-5p, hsa-miR-7151-3p, hsa-miR-377-5p, hsa-miR-4432, hsa-miR-4465, hsa-miR-575, hsa-miR-6720-5p, hsa-miR-7106-5p, hsa-miR-5688, hsa-miR-1-3p, hsa-miR-4476, hsa-miR-5581-5p, hsa-miR-6509-5p, hsa-miR-1297, hsa-miR-30e-3p, hsa-miR-500b-3p, hsa-miR-302c-3p, hsa-miR-1306-5p, hsa-miR-487a-5p,
hsa-miR-4717-3p, hsa-miR-589-3p, hsa-miR-5685, hsa-miR-6134, hsa-let-7b-5p, hsa-miR-512-3p, hsa-miR-1266-3p

microRNA set: positive regulation of phagocytosis, engulfment (GO:0060100)
